# apoptotic mitochondrial changes

Organism: Candida albicans SC5314
Source: Gene Ontology annotations
Aspect: biological process
Evidence codes: IBA biological aspect of ancestor

The morphological and physiological alterations undergone by mitochondria during apoptosis.

Genes annotated directly: involved in, IBA (4):
- CAALFM_C208100WA (uncharacterized protein)
- CAALFM_C403190WA (uncharacterized protein)
- AIF1
- CPD2

Identifier: GO:0008637
Parent terms: is a mitochondrion organization; part of apoptotic process
